# polynucleotide 3'-phosphatase activity

Organism: Xenopus tropicalis
Source: Gene Ontology annotations
Aspect: molecular function
Evidence codes: IBA biological aspect of ancestor; IEA electronic annotation

Catalysis of the reaction: a 3'end (2'-deoxyribonucleotide 3'-phosphate)-DNA + H2O = a 3'-end 2'-deoxyribonucleotide-DNA + phosphate.

Genes annotated directly (1):
- pnkp (polynucleotide kinase 3'-phosphatase): enables, IEA; IBA

Identifier: GO:0046403
Parent terms: is a phosphatase activity
